# NR3C1 23031785 ChIP-Seq PC12 Mouse

Organism: Mus musculus
Source: Enrichr library ChEA 2022
Set type: target genes near binding peaks of a transcription factor in ChIP experiments
Resource: https://maayanlab.cloud/chea3/

Genes (730):
a, Aars2, Abca13, Abca4, Acap2, Acbd6, Accsl, Actbl2, Actl7b, Actr3b, Acyp2, Adam7, Adamts12, Adck1, Add3, Adk, Adra2b, Agfg1, Agfg2, Ahcyl2, Akap11, Akr1d1, Alk, Ampd3, Ankib1,
Ankrd1, Ankrd6, Anks6, Apaf1, Aplnr, Apob, APOBEC3F, Apool, Por, Arhgap28, Arrdc2, Dok1, Arvcf, Asap1, Asb9, Ascl1, Ass1, Atg7, Atoh8, Atp10a, Atp7a, Axin2, B3gnt2, B4galt5, Bag3,
Bak1, Bambi, Bbx, Bcar3, Bcas3, Bcl2l1, Bcl2l10, Bcl9l, Begain, Best3, Blk, Bnc2, Bod1, Brca1, Bri3bp, Btbd3, Btg1, Btrc, Bub1, Bub3, C1galt1, C1qtnf1, C1qtnf7, Cadps, Camk2d,
Camkk2, Capg, Capn5, Card6, Cartpt, Cbln1, Ccdc124, Ccdc33, Ccdc85a, Ccl11, Ccnt2, Cd2, Cd300e, Cd47, Cd83, Cdadc1, Cdc25a, Cdc42ep3, Cdca7, Cdh2, Cdh22, Cdh6, Cdk5r2, Cdk5rap2, Cdkl3,
Cdkn1a, Cdon, Cenpk, Cerk, Chat, Chchd3, Chd1, Chd2, Chga, Chgb, Chn1, Chrd, Chrm2, Chrna7, Chst1, Chst11, Cited2, Clk3, Clpb, Clpx, Clrn3, Cndp1, Cnksr2, Cnksr3, Colq,
Commd10, Commd7, Coq10b, Cotl1, Cox6a2, Cox7c, Cpe, Cradd, Crb1, Creb3l2, Creld2, Crnkl1, Cry2, Ctdp1, Cth, Ctnna1, Ctsd, Cuedc1, Cul3, Cx3cr1, Cyb561, Cyb5a, Cyb5b, Cysltr2, Cyth3,
Dab2, Dad1, Dapk2, Dapl1, Dcaf5, Dcbld2, Dcn, Dcps, Ddc, Ddit4, Ddost, Ddr2, Ddx18, Dhx35, Dhx8, Dio2, Disp2, Dkk3, Dlg2, Dlx3, Dnaja3, Dnase1l3, Dnase2b, Dnm3, Dph3,
Dpp4, Dpt, Dpyd, Dpysl3, Dusp1, Dusp5, Dusp6, Dyrk2, E2f3, E2f6, E2f7, Edn2, Eea1, Eef2k, Eefsec, Efemp1, Egln3, Eif2ak4, Eif3f, Eif4g2, Elavl4, Elmod1, Epas1, Epb41l3, Epha5,
Ephb2, Ercc6l, Ern1, Etaa1, Ext1, Extl1, Ezh1, F13a1, F3, Fa2h, Faim, Fam117b, Fam167a, Fam168a, Fam181b, Fam43a, Fancc, Fars2, Farsb, Fat1, Fat3, Fbln1, Fbxo16, Fbxo21, Fbxo33,
Fbxo8, Fermt2, Fgf14, Fgf2, Fgfr4, Fhdc1, Filip1, Flrt2, Flrt3, Fmod, Fndc3a, Fndc7, Foxb2, Foxk1, Foxk2, Foxo3, Foxp1, Foxp3, Frk, Frmd8, Fstl1, Furin, Gab2, Gal, Galk2,
Galnt14, Gap43, Gata3, Gch1, Gcm1, Gfod1, Gfra1, Gfra2, Gipc2, Gja5, Gmds, Gmip, Gnaq, Gng10, Gnl3l, Golga5, Gpc5, Gpr65, Grb10, Gria2, Grxcr2, Hand1, Hand2, Hapln2, Harbi1,
Havcr1, Hbs1l, Hcn1, Hdgfl1, Hipk2, Hivep2, Hlx, Hmx1, Hoxc4, Hpse2, Hs3st5, Htr1a, Htr1d, Htr1f, Htr2a, Ica1, Id1, Id2, Ifi44, Ift57, Ift88, Il20ra, Il6st, Impdh1, Inpp5f,
Insc, Insig2, Irak2, Irs1, Isl1, Isoc1, Itga1, Itpk1, Itpr2, Jakmip2, Jam3, Katna1, Kbtbd11, Kcna3, Kcna4, Kcnab1, Kcnc1, Kcnh1, Kcnh2, Kcnh6, Kcnk9, Kcnma1, Kcnn2, Kcnq2, Kcnq3,
Kif26b, Klf13, Klf14, Klf7, Klf9, Krt8, Krt80, Krt85, Lars2, Lat, Lca5, Lcn2, Lemd3, Lgi1, Lgi2, Lima1, Limch1, Limk1, Lingo4, Litaf, Lonrf3, Lrba, Lrp1b, Lrrc27, Lrrc55,
Lrrc7, Lrrfip2, Lypla1, Lyzl1, Lzts1, Mab21l1, Mafb, Man1a, Man2a1, Map1b, Map2k5, Map3k1, Map3k7, Map7, Mapk3, Mapkapk2, Ebf3, Mbnl1, Mboat2, Mcam, Mcf2l, Mcoln2, Mdh1, Med10, Med15,
Med27, Megf9, Mfge8, Mgst2, Mid1ip1, Mknk2, Mmd, Mnat1, Mon1b, Morc1, Mospd2, Mrap, Mreg, Mrpl46, Mrpl48, Mrps18a, Mrps27, Mrps30, MT2A, Mtpn, Mtus1, Muc13, Musk, Mycbp2, Myh11,
Myo16, Myo5b, Myocd, Myom1, Myt1l, N4bp2l1, N4bp2l2, Nalcn, Nav3, Drg1, Ndufa12, Ndufs4, Nefl, Nell1, Nf2, Nfasc, Nfatc2, Nfix, Nfkbia, Ngfr, Nhs, Nkain4, Nln, Nme7, Nmnat2,
Nmur2, Nol10, Nox3, Nphp1, Nr2f2, Nrg2, Nrg4, Nrk, Nsg1, Nsmce2, Nt5dc2, Ntng1, Ntsr1, Nucb2, Nyx, Odc1, Olfm1, Onecut1, Opn4, Oprm1, Id3, Otud3, Oxgr1, Oxr1, P2rx2,
P2ry1, P2ry12, P4ha2, Pafah1b1, Pah, Pak2, Papolg, Pard6b, Parg, Parva, pc, Pcbp3, Pcdh12, Pcdh17, Pcsk9, Pde3a, Pde4b, Pdgfc, Pdha1, Pdha2, Pdhx, Pdk2, Pdlim3, Pdlim5, Pemt,
Per1, Pex5l, Pfdn1, Phyh, Phyhipl, Pik3ip1, Pik3r1, Pik3r5, Pim1, Pitpnb, Pja2, Pkia, Pla2g4a, Plau, Plcb4, Plce1, Plcl2, Plekha7, Plscr4, Plxna2, Pmfbp1, Pnkd, Podxl, Poldip3, Polm,
Polr3e, Pou2f1, Ppa2, Ppfia2, Ppfibp2, Ppil1, Ppp1r14c, Ppp1r15b, Ppp1r1c, Ppp2r5c, Ppp3r1, Prcc, Prex1, Prl, Prlhr, Prr5, Prr7, Ptgr2, Ptk2b, Ptpn1, Ptprz1, Rab11a, Rab22a, Rab28, Rab3c,
Rab8b, Rabgap1l, Rabggta, Racgap1, Rapgef2, Rapgef5, Rasgrf1, Rbl2, Rbms1, Rcn1, Reep3, Rere, Ret, Rgl1, Rgs18, Rgs5, Rhob, Rimbp2, Rnf125, Zfp36, Rnf144a, Rnf217, Rpgr, Rph3al, Rpp14,
Rps12, Rps29, Rps4l, Rwdd3, S100a6, Sbk1, Scara5, Scd1, Scg2, Scn3b, Scn7a, Scube1, Sdc4, Sdk2, Sema3e, Sema5a, Serbp1, Serp2, Sesn3, Sfrp2, Sftpb, Sgcd, Sgms1, Sh3bgrl2, Sh3bp5,
Sh3gl3, Sh3glb1, Shank2, Shc4, Sil1, Sipa1l1, Skp2, Slamf9, Slc13a2, Slc16a10, Slc18a1, Slc19a1, Slc1a4, Slc23a1, Slc29a3, Slc2a9, Slc30a4, Slc30a5, Slc36a1, Slc38a8, Slc4a8, Slc5a7, Slc6a2, Slco2b1, Slit2,
Slit3, Slitrk1, Smad6, Smarca2, Smarcal1, Smarcd1, Smpd3, Sms, Smyd2, Snap25, Snapc1, Snd1, Snrk, Snx7, Sorbs3, Sorcs1, Sorl1, Sost, Spam1, Spata9, Specc1, Specc1l, Spink8, Spire1, Spp2,
Spred1, Spred2, Sptb, Sptbn1, Sptlc1, Sptlc3, Srp9, Srpk2, Ssbp3, Sspn, Ssrp1, Sstr1, St6galnac3, St7, Stag1, Stard4, Stat5b, Stk17b, Sucla2, Sulf2, SULT1C3, Sv2b, Swap70, Syt1, Syt13,
Syt17, Tacc2, Taf1b, Taf2, Tank, Tbc1d2b, Tbcc, Tbl1xr1, Tbx3, Tcf12, Tdo2, Tead1, Th, Thada, Thrsp, Thy1, Tle1, Tle3, Tll1, Tlr7, Tm4sf20, Tmem132b, Tmem164, Tmem67, Tnnc1,
Tnr, Tnrc6a, Tom1, Tomm20, Top1, Tpbg, Trappc9, Trhde, Trim72, Trpm2, Trpm3, Tsc22d3, Tspan1, Tspan18, Tspyl1, Ttc17, Ttc8, Twist1, Tyrp1, Uaca, Ube2g2, Uchl1, Unc5b, Unc5c, Uqcrfs1,
Urb1, Usp25, Utp15, Vapb, Vav3, Vegfa, Vma22, Wdfy2, Wrnip1, Wt1, Xirp2, Xkr6, Xpr1, Xtbd1, Ypel5, Ywhah, Ywhaz, Zbtb16, Zbtb20, Zc3h12c, Zdhhc13, Zeb1, Zeb2, Zfand5, Zfat,
Zfp36l1, Zfp608, Zfp652, Zfp90, Zmynd8

Study: PMID:23031785
